GTEx eQTL 2025
Organism: Homo sapiens
Source: Harmonizome
Significance values for all gene-SNP pairs testing likelihood that SNP affects gene expression

## chr13_96024569_T_C_b38
SNP on Chromosome 13 (Genotype Tissue Expression, rs7983589)
Genes: UGGT2

## chr11_34880331_G_C_b38
SNP on Chromosome 11 (Genotype Tissue Expression, rs2915228)
Genes: APIP

## chr10_79961908_T_C_b38
SNP on Chromosome 10 (Genotype Tissue Expression, rs7084714)
Genes: SFTPD

## chr4_76297904_G_T_b38
SNP on Chromosome 4 (Genotype Tissue Expression, rs6841455)
Genes: STBD1

## chr2_19901227_A_C_b38
SNP on Chromosome 2 (Genotype Tissue Expression, rs7572167)
Genes: TTC32

## chr2_2186318_C_G_b38
SNP on Chromosome 2 (Genotype Tissue Expression, rs6709689)
Genes: MYT1L

## chr5_103102007_T_C_b38
SNP on Chromosome 5 (Genotype Tissue Expression, rs34822)
Genes: PPIP5K2

## chr12_96040968_A_G_b38
SNP on Chromosome 12 (Genotype Tissue Expression, rs7971150)
Genes: LTA4H

## chr6_40523945_T_C_b38
SNP on Chromosome 6 (Genotype Tissue Expression, rs439457)
Genes: LRFN2

## chr2_171516997_C_T_b38
SNP on Chromosome 2 (Genotype Tissue Expression, rs1476110)
Genes: CYBRD1

## chr19_2816341_A_G_b38
SNP on Chromosome 19 (Genotype Tissue Expression, rs1736189)
Genes: ZNF554, THOP1

## chr16_89172319_T_G_b38
SNP on Chromosome 16 (Genotype Tissue Expression, rs1109821)
Genes: CDH15

## chr5_453452_G_A_b38
SNP on Chromosome 5 (Genotype Tissue Expression, rs2672722)
Genes: EXOC3

## chr7_73831189_T_C_b38
SNP on Chromosome 7 (Genotype Tissue Expression, rs8629)
Genes: METTL27

## chr7_64323744_G_A_b38
SNP on Chromosome 7 (Genotype Tissue Expression, rs7796802)
Genes: ZNF736

## chr8_76989074_G_C_b38
SNP on Chromosome 8 (Genotype Tissue Expression, rs10957831)
Genes: PEX2

## chr7_6586875_C_CT_b38
SNP on Chromosome 7 (Genotype Tissue Expression, rs35487495)
Genes: ZDHHC4

## chr7_775151_G_A_b38
SNP on Chromosome 7 (Genotype Tissue Expression, rs3922641)
Genes: DNAAF5

## chr4_72039313_C_T_b38
SNP on Chromosome 4 (Genotype Tissue Expression, rs12505360)
Genes: NPFFR2

## chr19_48468898_G_C_b38
SNP on Chromosome 19 (Genotype Tissue Expression, rs2241352)
Genes: CYTH2

## chr8_725554_C_T_b38
SNP on Chromosome 8 (Genotype Tissue Expression, rs73178879)
Genes: ERICH1

## chr2_80148936_T_C_b38
SNP on Chromosome 2 (Genotype Tissue Expression, rs1900263)
Genes: LRRTM1

## chr13_43879344_C_T_b38
SNP on Chromosome 13 (Genotype Tissue Expression, rs12868462)
Genes: CCDC122, LACC1

## chr2_54560455_C_G_b38
SNP on Chromosome 2 (Genotype Tissue Expression, rs75475627)
Genes: SPTBN1

## chr3_49007334_C_T_b38
SNP on Chromosome 3 (Genotype Tissue Expression, rs6781790)
Genes: WDR6, ARIH2, DALRD3

## chr7_76673943_T_C_b38
SNP on Chromosome 7 (Genotype Tissue Expression, rs76134806)
Genes: ZP3

## chr6_96835002_T_C_b38
SNP on Chromosome 6 (Genotype Tissue Expression, rs6568627)
Genes: GPR63

## chr8_8462453_G_C_b38
SNP on Chromosome 8 (Genotype Tissue Expression, rs2921053)
Genes: PRAG1

## chr2_45546677_C_G_b38
SNP on Chromosome 2 (Genotype Tissue Expression, rs2276657)
Genes: SRBD1

## chr7_2374952_T_C_b38
SNP on Chromosome 7 (Genotype Tissue Expression, rs1010301)
Genes: EIF3B

